Organism: Homo sapiens
Source: Harmonizome dataset DGIdb Drug Targets 2026
Set type: drug
Association: protein-drug associations by data aggregation and curation
Measurement: association by data aggregation

Genes (36):
VPS37A, EGF, PTP4A3, BRAF, MGAT4A, EREG, BTC, NRG2, KRAS, AREG, SMAD4, TGFA, EGFR, HBEGF, GC, NRG3, NRAS, MAP2K1, NF2, NF1, NRG1, NT5E, CDKN2A, CTNNB1, PTEN,
PIK3CA, FCGR3A, CXCL8, ERBB3, BAX, ERBB2, HRAS, BDNF, TOP1, IDH1, TP53

Set: CETUXIMAB
Link: https://dgidb.org/results?searchType=drug&searchTerms=CETUXIMAB
